Compound: FASUDIL
Species: Homo sapiens
Database: Probes & Drugs

Targets (67):
- PRKCQ (protein kinase C theta): biochemical pActivity 6.2
- PRKCE (protein kinase C epsilon): biochemical pActivity 5.52
- SGK2 (serum/glucocorticoid regulated kinase 2): biochemical pActivity 5.2
- AKT3 (AKT serine/threonine kinase 3): biochemical pActivity 5.2
- ADRA2A (adrenoceptor alpha 2A): biochemical pActivity 5.4
- PGR (progesterone receptor): biochemical pActivity 5.75
- MYLK (myosin light chain kinase): biochemical pActivity 4.67
- RPS6KA5 (ribosomal protein S6 kinase A5): cellular pActivity 5.3
- PTGS1 (prostaglandin-endoperoxide synthase 1): biochemical pActivity 4.57
- MELK (maternal embryonic leucine zipper kinase): biochemical pActivity 5.72
- PRKG1 (protein kinase cGMP-dependent 1): biochemical pActivity 5.8
- CLK1 (CDC like kinase 1): biochemical pActivity 6.82
- CHEK2 (checkpoint kinase 2): biochemical pActivity 5.1
- PRKCG (protein kinase C gamma): biochemical pActivity 5.4
- PRKD2 (protein kinase D2): biochemical pActivity 5.54
- CDK7 (cyclin dependent kinase 7): biochemical pActivity 5.6
- BMP2K (BMP2 inducible kinase): biochemical pActivity 4.47
- RPS6KB1 (ribosomal protein S6 kinase B1): biochemical pActivity 6.0
- HRH1 (histamine receptor H1): biochemical pActivity 5.02; cellular pActivity 4.68
- CDK8 (cyclin dependent kinase 8): biochemical pActivity 5.9
- ROCK1 (Rho associated coiled-coil containing protein kinase 1): inhibitor; biochemical pActivity 5.57; cellular pActivity 6.4
- LATS1 (large tumor suppressor kinase 1): biochemical pActivity 5.38
- ADORA3 (adenosine A3 receptor): biochemical pActivity 4.76
- PRKACG (protein kinase cAMP-activated catalytic subunit gamma): biochemical pActivity 5.34
- PRKD3 (protein kinase D3): biochemical pActivity 5.32
- PRKACA (protein kinase cAMP-activated catalytic subunit alpha): biochemical pActivity 6.46
- CDK13 (cyclin dependent kinase 13): biochemical pActivity 5.34
- SLC6A4 (solute carrier family 6 member 4): biochemical pActivity 5.09
- KMT2A (lysine methyltransferase 2A): biochemical pActivity 4.4
- MAP4K4 (mitogen-activated protein kinase kinase kinase kinase 4): biochemical pActivity 5.6
- PKN1 (protein kinase N1): biochemical pActivity 5.92
- CLK4 (CDC like kinase 4): biochemical pActivity 6.5
- CDK12 (cyclin dependent kinase 12): biochemical pActivity 5.46
- PRKCD (protein kinase C delta): biochemical pActivity 5.46
- LEF: biochemical pActivity 4.9
- ROCK2 (Rho associated coiled-coil containing protein kinase 2): inhibitor; biochemical pActivity 5.89; cellular pActivity 5.72
- AKT1 (AKT serine/threonine kinase 1): biochemical pActivity 5.5
- DAPK3 (death associated protein kinase 3): biochemical pActivity 5.9
- PRKCA (protein kinase C alpha): biochemical pActivity 4.91
- OPRK1 (opioid receptor kappa 1): biochemical pActivity 4.85
- CCR2 (C-C motif chemokine receptor 2): cellular pActivity 4.46
- CYP3A4 (cytochrome P450 family 3 subfamily A member 4): biochemical pActivity 4.9
- HTT (huntingtin): biochemical pActivity 4.9
- PRKACB (protein kinase cAMP-activated catalytic subunit beta): biochemical pActivity 5.34
- LRRK2 (leucine rich repeat kinase 2): biochemical pActivity 5.7
- PRKCZ (protein kinase C zeta): biochemical pActivity 4.91
- CDK9 (cyclin dependent kinase 9): biochemical pActivity 5.37
- CDK5 (cyclin dependent kinase 5): biochemical pActivity 5.6
- AURKB (aurora kinase B): biochemical pActivity 5.6
- SMN1 (survival of motor neuron 1, telomeric): biochemical pActivity 4.75
- NQO2 (N-ribosyldihydronicotinamide:quinone dehydrogenase 2): biochemical pActivity 5.61
- PRKCH (protein kinase C eta): biochemical pActivity 4.91
- CCL2 (C-C motif chemokine ligand 2): cellular pActivity 5.16
- RPS6KA3 (ribosomal protein S6 kinase A3): biochemical pActivity 6.0
- MEN1 (menin 1): biochemical pActivity 4.4
- CIT (citron rho-interacting serine/threonine kinase): biochemical pActivity 4.31
- PRKD1 (protein kinase D1): biochemical pActivity 4.91
- PRKCB (protein kinase C beta): biochemical pActivity 4.91
- CYP2D6 (cytochrome P450 family 2 subfamily D member 6 (gene/pseudogene)): biochemical pActivity 6.7
- PKN2 (protein kinase N2): biochemical pActivity 6.11; cellular pActivity 5.4
- ADRA2B (adrenoceptor alpha 2B): biochemical pActivity 4.89
- PRKX (protein kinase cAMP-dependent X-linked catalytic subunit): biochemical pActivity 7.3
- HTR2B (5-hydroxytryptamine receptor 2B): biochemical pActivity 4.88
- PKN3 (protein kinase N3): biochemical pActivity 7.0
- KCNH2 (potassium voltage-gated channel subfamily H member 2): biochemical pActivity 4.6
- PRKCI (protein kinase C iota): biochemical pActivity 4.91
- HTR1A (5-hydroxytryptamine receptor 1A): biochemical pActivity 4.88
